negative regulation of DNA metabolic process (GO:0051053)
Drosophila melanogaster, FlyEnrichr library GO Biological Process 2018

Set type: genes annotated to a Gene Ontology biological process

Genes (9):
- E2f2 (E2F transcription factor 2)
- geminin (geminin)
- gnu (giant nuclei)
- Msh6 (Msh6)
- Nos (Nitric oxide synthase)
- plu (plutonium)
- Rbf (Retinoblastoma-family protein)
- Rtel1 (Regulator of telomere elongation helicase 1)
- SuUR (Suppressor of Under-Replication)
